Pathway: oxidative ethanol degradation III
Species: Homo sapiens
Database: HumanCyc, ConsensusPathDB

Genes (7):
- ACSS1 (acyl-CoA synthetase short chain family member 1)
- ACSS2 (acyl-CoA synthetase short chain family member 2)
- ACSS3 (acyl-CoA synthetase short chain family member 3)
- ALDH2 (aldehyde dehydrogenase 2 family member)
- ALDH3A2 (aldehyde dehydrogenase 3 family member A2)
- CYP2E1 (cytochrome P450 family 2 subfamily E member 1)
- CYP2G1P (cytochrome P450 family 2 subfamily G member 1, pseudogene)
